Phenotype: toxin resistance: increased (histatin 5)
Species: Candida albicans SC5314
Database: Candida Genome Database phenotype annotations
Parent terms: is a toxin resistance: increased

Genes whose perturbation gives this phenotype (1):
- CAALFM_C503480CA (uncharacterized protein): null, homozygous diploid, classical genetics PMID:22438810; null, homozygous diploid, classical genetics, human salivary histatin 5 PMID:22033918
